# protein-DNA covalent cross-linking repair (GO:0106300)

Organism: Homo sapiens
Source: miEAA, GO Annotations indirect mature

microRNAs (83):
hsa-miR-100-5p hsa-miR-124-3p hsa-miR-1257 hsa-miR-125a-5p hsa-miR-125b-5p hsa-miR-1260b hsa-miR-1276 hsa-miR-1277-5p hsa-miR-1278 hsa-miR-1296-5p hsa-miR-1301-3p hsa-miR-155-5p hsa-miR-1827 hsa-miR-186-5p hsa-miR-18a-5p hsa-miR-18b-5p hsa-miR-192-5p hsa-miR-193a-3p hsa-miR-193b-3p hsa-miR-196a-5p hsa-miR-215-5p hsa-miR-222-3p hsa-miR-24-3p hsa-miR-26b-5p hsa-miR-296-3p
hsa-miR-29a-3p hsa-miR-29b-3p hsa-miR-29c-3p hsa-miR-31-5p hsa-miR-3125 hsa-miR-3128 hsa-miR-3136-5p hsa-miR-3144-3p hsa-miR-3185 hsa-miR-34a-5p hsa-miR-361-3p hsa-miR-361-5p hsa-miR-3688-3p hsa-miR-3714 hsa-miR-383-3p hsa-miR-383-5p hsa-miR-3910 hsa-miR-3916 hsa-miR-4261 hsa-miR-4284 hsa-miR-4311 hsa-miR-4433a-3p hsa-miR-4439 hsa-miR-4466 hsa-miR-4470
hsa-miR-4639-5p hsa-miR-4731-3p hsa-miR-4735-3p hsa-miR-4746-3p hsa-miR-4768-3p hsa-miR-4772-5p hsa-miR-4801 hsa-miR-486-5p hsa-miR-5002-3p hsa-miR-506-3p hsa-miR-512-5p hsa-miR-545-3p hsa-miR-548ao-5p hsa-miR-548ax hsa-miR-548b-3p hsa-miR-548c-3p hsa-miR-5585-5p hsa-miR-5586-3p hsa-miR-5682 hsa-miR-583 hsa-miR-675-5p hsa-miR-6859-5p hsa-miR-6871-3p hsa-miR-7151-5p hsa-miR-7152-5p
hsa-miR-7977 hsa-miR-875-5p hsa-miR-877-3p hsa-miR-877-5p hsa-miR-892b hsa-miR-92a-3p hsa-miR-935 hsa-miR-943
